Set: ssh1
Organism: Homo sapiens
Source: Harmonizome dataset GeneRIF Biological Term Annotations
Set type: biological term
Association: gene-biological term associations from literature-supported statements describing functions of genes
Measurement: association by literature curation
slingshot protein phosphatase 1. The protein encoded by this gene belongs to the slingshot homolog (SSH) family of phosphatases, which regulate actin filament dynamics. The SSH proteins dephosphorylate and activate the actin binding/depolymerizing factor cofilin, which subsequently binds to actin filaments and stimulates their disassembly. Cofilin is inactivated by kinases such as LIM domain kinase-1 (LIMK1), which may also be dephosphorylated and inactivated by SSH proteins. The SSH family thus appears to play a role in actin dynamics by reactivating cofilin proteins. Alternatively spliced transcript variants encoding different isoforms have been described for this gene. [provided by RefSeq, Aug 2011] (NCBI Entrez Gene Database, 54434)

Genes (7):
- YWHAZ (tyrosine 3-monooxygenase/tryptophan 5-monooxygenase activation protein zeta)
- IRS4 (insulin receptor substrate 4)
- MAPT (microtubule associated protein tau)
- SSH2 (slingshot protein phosphatase 2)
- CFL1 (cofilin 1)
- SSH3 (slingshot protein phosphatase 3)
- SSH1 (slingshot protein phosphatase 1)
